# limited elbow extension

Organism: Homo sapiens
Source: Harmonizome dataset HPO Gene-Disease Associations
Set type: phenotype
Association: gene-phenotype associations by mapping disease genes to disease phenotypes
Measurement: association by data aggregation

Limited ability to straighten the arm at the elbow joint. (Human Phenotype Ontology, HP_0001377)

Genes (22):
CLCF1, MMP13, FGFR3, LMX1B, FLNA, NIPBL, HUWE1, FGFR2, GPC6, SF3B4, COMP, EZH2, CRLF1, ATP7A, MATN3, SLC26A2, PCNT, COL2A1, HDAC8, NPR2, CHST3, RMRP

Link: http://compbio.charite.de/hpoweb/showterm?id=HP:0001377
